# regulation of flagellated sperm motility

Organism: Homo sapiens
Source: Harmonizome dataset GO Biological Process Annotations 2025
Set type: biological process
Association: gene-biological process associations from curated gene annotations
Measurement: association by literature curation

Genes (18):
PGAM4, EPPIN, TAC4, TACR1, TACR2, CFAP69, SEMG1, TPPP2, TAC3, KIF9, CLXN, CFAP206, TAC1, TACR3, TEX101, ADAM7, RNASE10, IRGC

Link: http://amigo.geneontology.org/amigo/term/GO:1901317
